GO term: negative regulation of protein catabolic process
Species: Rattus norvegicus
Database: Gene Ontology annotations
Description: Any process that stops, prevents or reduces the frequency, rate or extent of protein catabolic process.
Identifier: GO:0042177
Synonyms: down regulation of cellular protein breakdown; down regulation of cellular protein catabolic process; down regulation of cellular protein catabolism; down regulation of cellular protein degradation; down regulation of protein catabolic process; down-regulation of cellular protein breakdown
Parent terms: is a negative regulation of catabolic process; is a regulation of protein catabolic process; is a negative regulation of protein metabolic process
Regulates: negatively regulates protein catabolic process
Child terms with annotated genes: negative regulation of low-density lipoprotein particle receptor catabolic process (3); negative regulation of membrane protein ectodomain proteolysis (7); negative regulation of elastin catabolic process (1); negative regulation of proteasomal protein catabolic process (68); negative regulation of protein catabolic process in the vacuole (4); negative regulation of chaperone-mediated autophagy (3); negative regulation of ubiquitin-dependent protein catabolic process (67)
Aspect: biological process
Evidence codes: IBA biological aspect of ancestor; IDA direct assay; IEA electronic annotation; IMP mutant phenotype; ISO sequence orthology; ISS sequence or structural similarity

Genes annotated directly (5):
- Azin2 (antizyme inhibitor 2): involved in, ISS; IBA; ISO
- Azin1 (antizyme inhibitor 1): involved in, IDA PMID:8631929; ISS; IBA; ISO
- Ldc1 (leucine decarboxylase 1): involved in, IBA
- Smad4 (SMAD family member 4): involved in, IMP PMID:20097766
- Smad3 (SMAD family member 3): involved in, IDA PMID:16690606; IMP PMID:20097766

Genes annotated directly: involved in, ISO (17):
- Hmgcr (3-hydroxy-3-methylglutaryl-CoA reductase)
- Atraid (all-trans retinoic acid-induced differentiation factor)
- Rilp (Rab interacting lysosomal protein)
- Phb1 (prohibitin 1)
- Egfr (epidermal growth factor receptor)
- Fmn2 (formin 2)
- Pin1 (peptidylprolyl cis/trans isomerase, NIMA-interacting 1)
- Phf20l1 (PHD finger protein 20-like 1)
- Cdk2 (cyclin dependent kinase 2)
- Nos2 (nitric oxide synthase 2)
- Adgrb1 (adhesion G protein-coupled receptor B1)
- Mdm4 (MDM4 regulator of p53)
- Park7 (Parkinsonism associated deglycase)
- Mad2l1 (mitotic arrest deficient 2 like 1)
- Snx3 (sorting nexin 3)
- Ric1 (RIC1 partner of RAB6A GEF complex)
- Ins2 (insulin 2)

Genes annotated directly: involved in, ISS; ISO (6):
- Cdk5rap3 (CDK5 regulatory subunit associated protein 3)
- Dab2ip (DAB2 interacting protein)
- Mad2l2 (mitotic arrest deficient 2 like 2)
- Nell1 (neural EGFL like 1)
- Nqo1 (NAD(P)H quinone dehydrogenase 1)
- Sirt2 (sirtuin 2)

Genes annotated directly: involved in, IEA; ISO (9):
- Cyp51 (cytochrome P450, family 51)
- Flna (filamin A)
- Irak3 (interleukin-1 receptor-associated kinase 3)
- Prkcg (protein kinase C, gamma)
- Rgp1 (RGP1 partner of RAB6A GEF complex)
- Sf3b3 (splicing factor 3b, subunit 3)
- Snx12 (sorting nexin 12)
- Trim40 (tripartite motif-containing 40)
- Ufsp2 (UFM1-specific peptidase 2)

Genes annotated directly: acts upstream of or within, ISO (14):
Agap2, Fbxo43, Cdkn2a, Shh, Serpine2, Dysf, Fyn, Nrg1, Mycbp2, Tmem132a, Rela, Dedd, Grin2c, Grin2a

Further genes annotated to more specific terms (97):
- Alad (aminolevulinate dehydratase)
- Anks1a (ankyrin repeat and sterile alpha motif domain containing 1A)
- Anxa2 (annexin A2)
- Aqp11 (aquaporin 11)
- Bag5 (BAG cochaperone 5)
- Bag6 (BAG cochaperone 6)
- Camlg (calcium modulating ligand)
- Cbx4 (chromobox 4)
- Ccar2 (cell cycle and apoptosis regulator 2)
- Clec16a (C-type lectin domain containing 16A)
- Csnk2a1 (casein kinase 2 alpha 1)
- Csnk2a2 (casein kinase 2 alpha 2)
- Csnk2b (casein kinase 2 beta)
- Cst3 (cystatin C)
- Ctsa (cathepsin A)
- Ddrgk1 (DDRGK domain containing 1)
- Eif3h (eukaryotic translation initiation factor 3, subunit H)
- F8a1 (coagulation factor VIII-associated 1)
- Fbxo32 (F-box protein 32)
- Fhit (fragile histidine triad diadenosine triphosphatase)
- Furin (furin (paired basic amino acid cleaving enzyme))
- Gabarapl2 (GABA type A receptor associated protein like 2)
- Gipc1 (GIPC PDZ domain containing family, member 1)
- Hfe (homeostatic iron regulator)
- Hipk2 (homeodomain interacting protein kinase 2)
- Hsp90ab1 (heat shock protein 90 alpha family class B member 1)
- Il10 (interleukin 10)
- Kat2a (lysine acetyltransferase 2A)
- Kat2b (lysine acetyltransferase 2B)
- Klhl40 (kelch-like family member 40)
- Lamp3 (lysosome associated membrane protein 3)
- Laptm4b (lysosomal protein transmembrane 4 beta)
- LOC134484027 (40-kDa huntingtin-associated protein)
- Lrig2 (leucine-rich repeats and immunoglobulin-like domains 2)
- Map1a (microtubule-associated protein 1A)
- Marchf7 (membrane associated ring-CH-type finger 7)
- Mgat3 (beta-1,4-mannosyl-glycoprotein 4-beta-N-acetylglucosaminyltransferase)
- Mir128-1 (microRNA 128-1)
- Mir128-2 (microRNA 128-2)
- Mtm1 (myotubularin 1)
- N4bp1 (Nedd4 binding protein 1)
- Nop53 (NOP53 ribosome biogenesis factor)
- Ogt (O-linked N-acetylglucosamine (GlcNAc) transferase)
- Ophn1 (oligophrenin 1)
- Pabpn1l (PABPN1 like)
- Pbk (PDZ binding kinase)
- Pcsk5 (proprotein convertase subtilisin/kexin type 5)
- Pdcl3 (phosducin-like 3)
- Pml (PML nuclear body scaffold)
- Prmt6 (protein arginine methyltransferase 6)
- Psen1 (presenilin 1)
- Psen2 (presenilin 2)
- Psme3ip1 (proteasome activator subunit 3 interacting protein 1)
- Psmf1 (proteasome inhibitor subunit 1)
- Ptpn3 (protein tyrosine phosphatase, non-receptor type 3)
- Qrich2 (glutamine rich 2)
- Rgs19 (regulator of G-protein signaling 19)
- Rpl11 (ribosomal protein L11)
- Rpl23 (ribosomal protein L23)
- Rpl5 (ribosomal protein L5)
- Rps7 (ribosomal protein S7)
- Rybp (RING1 and YY1 binding protein)
- Sco1 (synthesis of cytochrome C oxidase 1)
- Senp1 (SUMO specific peptidase 1)
- Sgta (small glutamine rich tetratricopeptide repeat co-chaperone alpha)
- Smarcc1 (SWI/SNF related BAF chromatin remodeling complex subunit C1)
- Snca (synuclein alpha)
- Snrnp70 (small nuclear ribonucleoprotein U1 subunit 70)
- Stk33 (serine/threonine kinase 33)
- Styx (serine/threonine/tyrosine interacting protein)
- Sufu (SUFU negative regulator of hedgehog signaling)
- Svip (small VCP interacting protein)
- Taf1 (TATA-box binding protein associated factor 1)
- Taf9 (TATA-box binding protein associated factor 9)
- Timp1 (TIMP metallopeptidase inhibitor 1)
- Timp2 (TIMP metallopeptidase inhibitor 2)
- Timp3 (TIMP metallopeptidase inhibitor 3)
- Timp4 (TIMP metallopeptidase inhibitor 4)
- Tlk2 (tousled-like kinase 2)
- Tmem25 (transmembrane protein 25)
- Trim39 (tripartite motif-containing 39)
- Ttc36 (tetratricopeptide repeat domain 36)
- Ubxn1 (UBX domain protein 1)
- Ubxn2a (UBX domain protein 2A)
- Uchl5 (ubiquitin C-terminal hydrolase L5)
- Usp14 (ubiquitin specific peptidase 14)
- Usp19 (ubiquitin specific peptidase 19)
- Usp25 (ubiquitin specific peptidase 25)
- Usp26 (ubiquitin specific peptidase 26)
- Usp38 (ubiquitin specific peptidase 38)
- Usp5 (ubiquitin specific peptidase 5)
- Usp7 (ubiquitin specific peptidase 7)
- Usp8 (ubiquitin specific peptidase 8)
- Usp9x (ubiquitin specific peptidase 9, X-linked)
- Vps35 (VPS35 retromer complex component)
- Wac (WW domain containing adaptor with coiled-coil)
- Wnt1 (Wnt family member 1)
